Organism: Homo sapiens
Source: Enrichr library Elsevier Pathway Collection
Set type: genes taking part in a curated pathway
Resource: http://www.transgene.ru/disease-pathways/

Genes (17):
TP53, ATM, TP53BP1, HUS1, GADD45G, CDKN1A, CDK1, CDC25C, GADD45B, CHEK2, CCNB1, CDC25B, ATR, SFN, CHEK1, HIPK2, GADD45A

Gene set: G2/M Damage Checkpoint
